Organism: Mus musculus
Source: Mouse Genome Informatics, Mammalian Phenotype annotations of single-gene genotypes

Genes whose perturbation gives this phenotype (16):
- Anxa1 (annexin A1): Anxa1<tm1Rjf>/Anxa1<tm1Rjf> PMID:17158208
- C2cd5 (C2 calcium-dependent domain containing 5): C2cd5<Gt(IST12020E4)Tigm>/C2cd5<Gt(IST12020E4)Tigm> PMID:29378832
- Cadps (Ca2+-dependent secretion activator): Cadps<tm1Bros>/Cadps<tm1Bros> PMID:15820695; Cadps<tm1Bros>/Cadps<+> PMID:15820695
- Chga (chromogranin A): Chga<tm1Skmt>/Chga<tm1Skmt> PMID:16007257
- Chgb (chromogranin B): Chgb<tm1Ribo>/Chgb<tm1Ribo> PMID:20089903
- Crh (corticotropin releasing hormone): Crh<tm2.2Maj>/Crh<tm2.2Maj> PMID:27595593
- Egln3 (egl-9 family hypoxia-inducible factor 3): Egln3<tm1Pjr>/Egln3<tm1Pjr> PMID:18332118
- Foxa1 (forkhead box A1): Foxa1<tm1Gsc>/Foxa1<tm1Gsc> PMID:10049364
- Itsn1 (intersectin 1 (SH3 domain protein 1A)): Itsn1<tm1.1Mapr>/Itsn1<tm1.1Mapr> PMID:18676989; Itsn1<tm2.1Mapr>/Itsn1<tm2.1Mapr> PMID:18676989
- Lrrk2 (leucine-rich repeat kinase 2): Lrrk2<tm1.1Shn>/Lrrk2<tm1.1Shn> PMID:19667187
- Rcan1 (regulator of calcineurin 1): Rcan1<tm1Emar>/Rcan1<tm1Emar> PMID:18180251
- Slc23a2 (solute carrier family 23 (nucleobase transporters), member 2): Slc23a2<tm1Nbm>/Slc23a2<tm1Nbm> PMID:12897061
- Snapin (SNAP-associated protein): Snapin<tm1Zhs>/Snapin<tm1Zhs> PMID:16280592
- Tfap2a (transcription factor AP-2, alpha): Tfap2a<tm1Will>/Tfap2a<tm1Will> PMID:12438097
- Tlr2 (toll-like receptor 2): Tlr2<tm1Kir>/Tlr2<tm1Kir> PMID:15546996
- Vav2 (vav guanine nucleotide exchange factor 2): Vav2<tm1Tnr>/Vav2<tm1Tnr> PMID:17202406

Further genes annotated to more specific terms (5):
Apoe, Ly6e, Drd2, Lep, Pla2g10

Phenotype: abnormal adrenal gland secretion
altered ability of the surparenal gland to produce or secrete hormones
Identifier: MP:0001739
Parent terms: is a abnormal adrenal gland physiology
Child terms with annotated genes: failure of adrenal epinephrine secretion (1); hypersecretion of corticosterone (4)
